Organism: Drosophila melanogaster
Source: Gene Ontology annotations
Aspect: molecular function
Evidence codes: IBA biological aspect of ancestor; ISS sequence or structural similarity

Genes annotated directly (1):
- CG8778 (uncharacterized protein): enables, ISS; IBA

GO term: methylglutaconyl-CoA hydratase activity
Catalysis of the reaction: (S)-3-hydroxy-3-methylglutaryl-CoA = trans-3-methylglutaconyl-CoA + H2O.
Identifier: GO:0004490
Parent terms: is a hydro-lyase activity
